CCDC190 (Homo sapiens): relations recorded in curated interaction databases

CCDC190 interacts with APP (BioGRID) [PMID 21244100, 21832049]; NPM1 (IntAct/BioGRID) [PMID 30021884]; PPIB (IntAct/BioGRID) [PMID 30021884]; PPP1R14C (IntAct/BioGRID) [PMID 30021884]; RARA (BioGRID) [PMID 30021884].